Gene set: polarity specification of anterior/posterior axis (GO:0009949)
Species: Caenorhabditis elegans
Database: WormEnrichr library Coexpression Predicted GO Biological Process 2018
Set type: genes predicted for the term from their co-expression with genes already linked to it

Genes (200):
acly-2, alkb-8, ama-1, ani-1, apc-17, apr-1, arid-1, aspm-1, atl-1, atm-1, C01F1.6, cand-1, catp-6, cdk-2, ced-3, cept-2, cgh-1, chc-1, chl-1, cin-4, clh-5, clk-2, cmtr-1, cogc-1, cpg-1,
cpsf-1, crml-1, cul-3, cye-1, cyp-31A2, daf-2, dagl-2, depd-5, dhc-1, dhhc-8, dna-2, drp-1, ect-2, eel-1, efa-6, egg-4, egg-5, elli-1, exos-4.2, F22G12.4, F25G6.9, F26F2.7, fcho-1, gcn-2, gex-3,
gfat-1, gfat-2, gla-3, gld-1, gld-4, glp-1, hcp-1, hcp-4, hecd-1, him-1, him-17, him-6, hira-1, hmp-2, hpo-11, hrde-1, hsp-90, htp-3, icp-1, ima-2, imb-3, ints-1, ints-2, isw-1, K12D12.5,
kca-1, kin-4, klp-19, lat-1, let-363, let-711, let-765, lex-1, lin-13, lin-36, lin-41, lin-5, luc-7L3, M04F3.5, marc-6, mdt-17, mel-28, met-2, mlst-8, mrck-1, mre-11, mrp-4, mrp-7, msh-2, msh-6,
mut-7, nhl-2, nmy-2, nos-1, npp-10, npp-14, npp-15, npp-21, npp-3, npp-6, npp-7, npp-9, nprt-1, ntl-2.2, ntl-3, ocrl-1, orc-1, par-3, par-4, parg-1, phka-1, phkb-1, pifk-1A, pigk-1, pold-1,
pole-1, polq-1, prg-1, prp-8, psme-4, puf-3, puf-8, R06F6.8, rde-12, rga-3, rga-4, rgr-1, rict-1, rme-2, rme-8, rod-1, rpn-1, rpn-2, rrf-3, rtel-1, sax-2, scc-1, scc-2, scc-3, sep-1,
set-9, sin-3, sinh-1, smc-4, smgl-1, smgl-2, snf-6, snrp-200, spd-1, spd-5, spt-5, sqv-5, sqv-6, ssl-1, such-1, T16G12.6, taf-6.2, tat-3, tbc-9, tbcd-1, tim-1, top-2, top-3B, tpp-2, tra-2,
trr-1, ttc-7, uba-1, uba-2, ubr-1, ubr-5, unc-40, unc-71, vab-1, vbh-1, vps-11, vps-15, vps-18, vps-54, wago-4, wee-1.3, wrn-1, wve-1, xpd-1, xpf-1, Y57A10A.31, zwl-1, zyg-12, zyg-8, zyg-9
